# WAY-616663

Organism: Homo sapiens
Source: Probes & Drugs

Targets (14):
- TGR: biochemical pActivity 5.15
- KDM4E (lysine demethylase 4E): biochemical pActivity 4.5
- PKM (pyruvate kinase M1/2): biochemical pActivity 5.65
- MAPT (microtubule associated protein tau): biochemical pActivity 4.85
- L3MBTL1 (L3MBTL histone methyl-lysine binding protein 1): biochemical pActivity 4.4
- ALDH1A1 (aldehyde dehydrogenase 1 family member A1): biochemical pActivity 5.1
- KMT2A (lysine methyltransferase 2A): biochemical pActivity 4.85
- HPGD (15-hydroxyprostaglandin dehydrogenase): biochemical pActivity 5.1
- RORC (RAR related orphan receptor C): biochemical pActivity 4.45
- FFP: biochemical pActivity 4.2
- ALOX12 (arachidonate 12-lipoxygenase, 12S type): biochemical pActivity 4.55
- MEN1 (menin 1): biochemical pActivity 4.85
- POLB (DNA polymerase beta): biochemical pActivity 4.6
- LMNA (lamin A/C): biochemical pActivity 4.55
